iModulon: Null-2 iModulon
Species: Bradyrhizobium diazoefficiens USDA 110
Database: iModulonDB, dataset modulome
Regulator: Null
Function: Null
Category: Uncharacterized
Method: independent component analysis of an RNA expression compendium
Expression variance explained: 9.15%

Member genes:
- bll7902
